Organism: Caenorhabditis elegans
Source: Gene Ontology annotations
Aspect: biological process
Evidence codes: IMP mutant phenotype

Genes annotated directly (1):
- pros-1 (Homeobox protein prospero homolog 1): involved in, IMP PMID:27402188

GO term: glial cell development
The process aimed at the progression of a glial cell over time, from initial commitment of the cell to a specific fate, to the fully functional differentiated cell.
Identifier: GO:0021782
Parent terms: is a cell development; part of glial cell differentiation
